# RP13-39P12.3

Organism: Homo sapiens
Source: miEAA, NPInter mature

microRNAs (41):
- hsa-miR-127-5p
- hsa-miR-129-5p
- hsa-miR-130a-3p
- hsa-miR-130b-3p
- hsa-miR-141-3p
- hsa-miR-146a-3p
- hsa-miR-146b-5p
- hsa-miR-152-3p
- hsa-miR-155-3p
- hsa-miR-187-3p
- hsa-miR-200a-5p
- hsa-miR-200b-5p
- hsa-miR-200c-3p
- hsa-miR-205-5p
- hsa-miR-216a-3p
- hsa-miR-217-5p
- hsa-miR-218-1-3p
- hsa-miR-29a-5p
- hsa-miR-29b-2-5p
- hsa-miR-301a-3p
- hsa-miR-301b-3p
- hsa-miR-330-3p
- hsa-miR-3666
- hsa-miR-3681-3p
- hsa-miR-375-3p
- hsa-miR-377-3p
- hsa-miR-384
- hsa-miR-409-5p
- hsa-miR-429
- hsa-miR-4295
- hsa-miR-452-3p
- hsa-miR-454-3p
- hsa-miR-4676-3p
- hsa-miR-485-3p
- hsa-miR-486-3p
- hsa-miR-543
- hsa-miR-582-3p
- hsa-miR-6884-5p
- hsa-miR-7153-5p
- hsa-miR-760
- hsa-miR-892c-3p
